Relations of Homo sapiens NFAT5 in MSigDB transcription factor motif sets, through Pathway Commons

NFAT5 has its expression controlled by CEBPA; DBP; ETS2; GTF3A; IRF1; ITGAL; MAF; MEF2A; MTF1; NRF1; POU3F2; REL; RELA; SP1; SPI1; SREBF1; STAT4; STAT6; TFAP2A; TFAP2C.